atrial septum morphogenesis
Homo sapiens, Harmonizome dataset GO Biological Process Annotations 2025

The developmental process in which atrial septum is generated and organized. The atrial septum separates the upper chambers (the atria) of the heart from one another. (Gene Ontology, GO_0060413)

Link: http://amigo.geneontology.org/amigo/term/GO:0060413
Set type: biological process
Association: gene-biological process associations from curated gene annotations
Measurement: association by literature curation

Genes (11):
ACVR1 BMPR2 GATA4 HEY2 ISL1 NKX2-5 NOTCH2 SOX4 TBX20 TGFB2 ZFPM1
